# Abnormal Olfactory Sensory Neuron Morphology MP:0006092

Organism: Mus musculus
Source: Enrichr library MGI Mammalian Phenotype Level 4 2024
Set type: genes associated with a phenotype
Resource: http://www.informatics.jax.org/

Genes (21):
Ascl1, Atf5, Bbs1, Bbs4, Casp3, Cckar, Cetn2, Chd7, Chl1, Cnga2, Ebf2, Fezf1, Fst, Gdf11, Gsx2, H2bc11, Lgals1, Npc1, Npy1r, Npy2r, Zeb1
